Relations of Homo sapiens TNK2 in curated interaction databases, through Pathway Commons

TNK2 interacts with ADAMTSL4 (IntAct) [PMID 31515488]; AKT1 (BioGRID) [PMID 25257795, 25945695]; ALK (BioGRID) [PMID 19815557]; AMPH (BioGRID) [PMID 19144635]; AQP1 (IntAct/BioGRID) [PMID 25416956]; AR (IntAct/DIP/BioGRID) [PMID 17494760, 31819114]; ARSL (IntAct/HPRD) [PMID 16169070]; ATG16L1 (BioGRID) [PMID 24413169]; ATG9A (BioGRID) [PMID 34369648]; ATP5F1A (BioGRID) [PMID 35895804]; ATP5MF (IntAct/BioGRID) [PMID 32707033]; AXL (BioGRID) [PMID 19815557]; BAG3 (IntAct/BioGRID) [PMID 19144635, 26496610]; BCAR1 (IntAct/BioGRID) [PMID 17038317, 36736316]; BIN1 (BioGRID) [PMID 19144635]; CCT2 (IntAct/BioGRID) [PMID 31980649]; CCT3 (IntAct/BioGRID) [PMID 31980649]; CCT4 (IntAct/BioGRID) [PMID 31980649]; CCT5 (IntAct/BioGRID) [PMID 31980649]; CCT6A (IntAct/BioGRID) [PMID 31980649]; CCT8 (IntAct/BioGRID) [PMID 31980649]; CDC37 (IntAct/BioGRID) [PMID 28514442, 28739485, 31980649, 33961781]; CDC42 (BIND/IntAct/BioGRID/HPRD) [PMID 10360579, 10684602, 11157984, 11394904, 15123659, 16052498 and 6 more]; CDKN1B (BioGRID) [PMID 35247157]; CLTA (BioGRID) [PMID 19144635].
TNK2 interacts with CLTC (IntAct/BioGRID/HPRD) [PMID 11278436, 11799118, 16137687, 19798056, 26496610, 28739485]; CRK (IntAct) [PMID 17038317]; CRKL (BioGRID) [PMID 28739485]; CSK (BioGRID) [PMID 28739485]; CSPG4 (HPRD) [PMID 10587647]; CTTN (BioGRID) [PMID 22952966]; CYSRT1 (IntAct/BioGRID) [PMID 32296183]; DCLK1 (IntAct/BioGRID) [PMID 32707033]; DPH2 (IntAct/BioGRID) [PMID 32296183]; EEA1 (BioGRID) [PMID 18262180]; EGFR (IntAct/BioGRID/HPRD) [PMID 8497321, 15657067, 17182860, 18262180, 18271526, 18435854 and 4 more]; EIF3L (IntAct/BioGRID) [PMID 32707033]; EP300 (BioGRID) [PMID 15964811]; FABP4 (BioGRID) [PMID 19144635]; FGFR1 (BioGRID) [PMID 25945695]; FYN (BioGRID/HPRD) [PMID 11087735, 14506255]; GAK (IntAct/BioGRID) [PMID 26496610]; GALT (IntAct/BioGRID) [PMID 25416956, 25910212]; GRB2 (IntAct/BioGRID/HPRD) [PMID 8647288, 11394904, 14506255, 16137687, 20086093, 20936779 and 5 more]; GRM4 (IntAct) [PMID 31585087]; GTSE1 (IntAct/BioGRID) [PMID 26496610]; HAX1 (BioGRID) [PMID 28739485]; HCK (BioGRID) [PMID 14506255, 21309750]; HECW1 (BioGRID) [PMID 19144635]; HNRNPH1 (BioGRID) [PMID 26760575].
TNK2 interacts with HNRNPL (BioGRID) [PMID 28611215]; HSH2D (IntAct/BioGRID/HPRD) [PMID 11700021, 25814554]; HSP90AA1 (IntAct/BioGRID) [PMID 16288044, 22939624, 23729439, 28739485, 31980649]; HSP90AB1 (IntAct/BioGRID) [PMID 22939624, 28739485, 31980649]; HSP90AB2P (IntAct/BioGRID) [PMID 28739485, 31980649]; HSP90AB3P (IntAct/BioGRID) [PMID 28514442, 31980649, 33961781]; HSPA1A (BioGRID) [PMID 31980649]; HSPA1B (BioGRID) [PMID 31980649]; HSPA7 (BioGRID) [PMID 31980649]; HSPA9 (BioGRID) [PMID 28739485]; HSPD1 (IntAct/BioGRID) [PMID 31980649]; ISG15 (IntAct/BioGRID) [PMID 28514442, 33961781]; ITFG2 (IntAct/HPRD) [PMID 16169070]; KAT5 (BioGRID) [PMID 22586264]; KAT8 (BioGRID) [PMID 22586264]; KCNA5 (BioGRID) [PMID 14506255]; KDM3A (BioGRID) [PMID 25148682]; KRTAP10-3 (BioGRID) [PMID 25416956]; LCP2 (BioGRID) [PMID 28188290]; LTK (BioGRID) [PMID 19815557]; LYN (BioGRID) [PMID 21309750]; MAGI3 (BioGRID) [PMID 19144635]; MCF2 (BioGRID/HPRD) [PMID 10652228]; MCM3 (IntAct/BioGRID) [PMID 32707033]; MERTK (BioGRID/HPRD) [PMID 16288044].
TNK2 interacts with MRPL55 (IntAct/BioGRID) [PMID 31980649]; MTA1 (IntAct/BioGRID) [PMID 32707033]; NBR1 (BioGRID) [PMID 24413169]; NCK1 (IntAct/BioGRID/HPRD) [PMID 11278436, 16137687, 21309750, 26496610, 33961781]; NCK2 (IntAct/BioGRID) [PMID 26186194, 28514442, 33961781, 36736316]; NEDD4 (BioGRID) [PMID 20086093, 23686771]; NEDD4L (BioGRID) [PMID 19144635, 23686771]; NEK6 (IntAct/BioGRID) [PMID 25416956]; NOTCH2NLA (IntAct/BioGRID) [PMID 25416956]; NPHP1 (BioGRID) [PMID 18477472, 21309750]; NTRK1 (BioGRID) [PMID 23598414]; NTRK2 (BioGRID) [PMID 23598414]; NTRK3 (BioGRID) [PMID 23598414]; NUF2 (IntAct/BioGRID) [PMID 32707033]; OCRL (IntAct) [PMID 25107275]; PAK2 (IntAct) [PMID 20696164]; PDGFRB (BioGRID) [PMID 19815557, 25257795]; PDK1 (BioGRID) [PMID 25257795]; PIK3R1 (BioGRID) [PMID 35429500]; PIK3R3 (IntAct/BioGRID) [PMID 32296183, 35429500]; PPP2R2A (BioGRID) [PMID 36736316]; PPP2R2D (BioGRID) [PMID 36736316]; PPP6R2 (BioGRID) [PMID 36736316]; PTPN12 (IntAct) [PMID 19167335]; PTPRC (IntAct) [PMID 19167335].
TNK2 interacts with PTPRJ (IntAct) [PMID 19167335]; RAB3A (HPRD) [PMID 11809763]; RASGEF1C (IntAct/HPRD) [PMID 16169070]; RASGRF1 (HPRD) [PMID 10882715]; RPL18A (IntAct/HPRD) [PMID 16169070]; SEZ6 (IntAct/HPRD) [PMID 16169070]; SH2D1A (IntAct/BioGRID) [PMID 25416956, 25910212]; SH2D1B (IntAct/BioGRID) [PMID 32296183]; SIAH1 (BioGRID) [PMID 21988832, 23208506]; SIAH2 (BioGRID) [PMID 23208506]; SLC25A5 (IntAct/BioGRID) [PMID 28739485, 31980649]; SMURF1 (BioGRID) [PMID 19144635]; SNX9 (IntAct/BioGRID/HPRD) [PMID 11799118, 16137687, 16316319]; SOCS4 (IntAct/BioGRID) [PMID 25814554]; SQSTM1 (BioGRID) [PMID 24413169]; SRC (BioGRID) [PMID 14506255, 17038317, 19144635, 21309750, 36178070]; SRSF5 (IntAct/HPRD) [PMID 16169070]; STAT1 (BioGRID) [PMID 28739485]; SYNJ1 (IntAct) [PMID 16137687]; TCP1 (IntAct/BioGRID) [PMID 31980649]; TMX1 (BioGRID) [PMID 36736316]; TOP3B (BioGRID) [PMID 35748872]; TP53 (BioGRID) [PMID 23402884]; TP73 (BioGRID) [PMID 15175157]; TRIM50 (BioGRID) [PMID 24308962].
TNK2 interacts with TSR1 (IntAct/BioGRID) [PMID 32707033]; TUFM (IntAct/BioGRID) [PMID 31980649]; UBC (BioGRID) [PMID 34329467]; VTI1B (IntAct) [PMID 16169070]; WAS (BioGRID) [PMID 16257963, 36178070]; WWOX (BioGRID/HPRD) [PMID 16288044, 19144635]; WWP2 (BioGRID) [PMID 19144635]; YES1 (IntAct/BioGRID) [PMID 21309750, 35044719]; YWHAG (BioGRID) [PMID 36736316]; YWHAZ (BioGRID) [PMID 36736316]; ZBTB16 (BioGRID) [PMID 15964811]; ZW10 (IntAct/BioGRID) [PMID 32707033].
TNK2 is in a complex with BCAR1 (CORUM) [PMID 17038317]; CDC42 (CORUM) [PMID 17038317]; CRK (CORUM) [PMID 17038317].